# Transport Of Ribonucleoproteins Into The Host Nucleus

Organism: Homo sapiens
Source: Enrichr library Reactome Pathways 2024
Set type: genes taking part in a curated pathway
Resource: https://reactome.org/download-data

Genes (37):
NUP85, RAE1, POM121C, NUP50, AAAS, KPNA1, NS, NUP42, NUP205, NUP62, PB2, NUP93, NUP98, NUP160, NDC1, NUP153, RANBP2, NUP58, NUP155, NUP210, POM121, SEC13, PNP, NUP54, NUP188,
NUP35, PBRM1, NUP37, NUP133, BLOC1S6, NUP43, TPR, SEH1L, KPNB1, NUP214, NUP107, NUP88
